Unclassified nad(p)h oxidoreductases (OXRNADH-U)
Drosophila melanogaster, FlyBase gene groups

Identifier: FBgg0001004
Parent terms: subgroup of Nad(p)h oxidoreductases (OXRNADH)

Members (3):
- CG10700 (uncharacterized protein)
- CG17221 (uncharacterized protein)
- CG4199 (uncharacterized protein)
